# fatty acid elongation, monounsaturated fatty acid (GO:0034625)

Organism: Caenorhabditis elegans
Source: WormEnrichr library Coexpression Predicted GO Biological Process 2018
Set type: genes predicted for the term from their co-expression with genes already linked to it

Genes (199):
haf-9, pmt-2, asb-2, hphd-1, nas-37, csq-1, amt-4, aat-4, dpy-4, C49C3.9, R09F10.1, hyl-2, mppa-1, F56F10.1, C45E5.1, aagr-2, bckd-1B, coq-8, bcat-1, kcc-1, itr-1, R07E3.1, cyc-1, lon-8, gas-1,
srdh-1, lipl-5, elo-3, ctsa-1.1, gcp-2.1, catp-7, acox-1.2, abt-4, C14H10.3, vha-6, mrps-15, cyp-35A2, pgp-3, asp-1, W03D8.8, pcp-1, act-5, asp-5, hpo-8, abhd-3.2, acox-1.4, aman-3, acl-7, elo-6, tufm-1,
cpr-6, ZC434.9, asp-2, cpz-2, tmem-135, haao-1, gcy-12, srf-3, hsp-60, strt-10, aagr-1, folt-2, cnnm-2, kat-1, gta-1, klf-1, AC3.5, phb-1, Y47G6A.19, ets-4, pcp-3, sqt-2, dhcr-24, lev-11, men-1,
nspg-6, erfa-1, mrp-3, hpo-29, acs-1, K02F3.2, vha-16, T16G12.1, fshr-1, grd-5, ech-5, Y7A5A.1, tdo-2, unc-27, T25B9.9, rps-4, B0303.11, sqt-1, rpl-6, inx-16, R102.4, sec-23, pmt-1, mans-2, elo-5,
spg-7, pph-5, dhs-28, gba-1, dpy-13, bli-3, ctsa-2, fars-1, zipt-13, pept-1, pgm-1, wars-1, drd-1, ltah-1.2, ech-7, elo-1, dpyd-1, nstp-2, sptl-1, rhr-1, C38H2.2, nhx-8, nhx-2, Y32F6A.4, mlc-1,
fat-6, sma-5, lys-1, fce-1, mxl-3, cept-1, fat-4, eelo-2, copb-1, C01B10.3, C18B2.5, copa-1, atad-3, aqp-7, F32H5.1, copg-1, prdh-1, F35C8.5, tsn-1, hpd-1, pcp-4, slc-36.2, lon-3, rps-8, C31H5.6,
apy-1, trak-1, nuo-5, haf-4, asg-2, anp-1, rpsa-1, zipt-2.1, vha-20, T02G5.7, Y16B4A.2, abce-1, tpi-1, ahcy-1, ndus-8, vha-4, pod-2, gly-5, pcp-2, ctsa-3.1, tnt-2, cpr-4, bas-1, acdh-1, oatr-1,
dpy-5, zip-3, nkb-3, cpr-5, Y41D4A.4, alp-1, let-754, ldp-1, erm-1, smp-2, gba-4, gsnl-1, asp-3, vha-12, nduf-9, F09E5.3, C26B9.5, K12H4.7, aat-6, acox-1.5, got-1.2, elo-2, spl-1, adt-2
